Organism: Sus scrofa
Source: Gene Ontology annotations
Aspect: molecular function
Evidence codes: IBA biological aspect of ancestor; IEA electronic annotation

Genes annotated directly (1):
- JMJD6 (jumonji domain containing 6, arginine demethylase and lysine hydroxylase): enables, IBA; IEA

GO term: histone H4R3 demethylase activity
Catalysis of the removal of the methyl group from a modified arginine residue at position 3 of the histone H4 protein. This is a dioxygenase reaction that is dependent on Fe(II) and 2-oxoglutarate.
Identifier: GO:0033749
Synonyms: histone demethylase activity (H4-R3 specific); histone H4-methyl-arginine-3 demethylase activity; histone H4R3me demethylase activity
Parent terms: is a 2-oxoglutarate-dependent dioxygenase activity; is a histone H4 demethylase activity
